Organism: Homo sapiens
Source: DSigDB
Evidence: ChEMBL activity

Targets (1):
- EHMT2 (euchromatic histone lysine methyltransferase 2): Potency 2818.4 nM

Compound: cAMP
